SLC39A7 (Homo sapiens): relations recorded in MSigDB transcription factor motif sets

SLC39A7 has its expression controlled by DBP; ELK1; FOXA1; FOXF2; FOXO3; FOXO4; HIF1A; IRF1; MAZ; MYC; NRF1; SP1; TFAP2A; TFAP2C; YY1.